ERAD pathway
Danio rerio, Gene Ontology annotations

The protein catabolic pathway which targets endoplasmic reticulum (ER)-resident proteins for degradation by the cytoplasmic proteasome. It begins with recognition of the ER-resident protein, includes retrotranslocation (dislocation) of the protein from the ER to the cytosol, protein modifications necessary for correct substrate transfer (e.g. ubiquitination), transport of the protein to the proteasome, and ends with degradation of the protein by the cytoplasmic proteasome.

Identifier: GO:0036503
Synonyms: endoplasmic reticulum-associated degradation; protein degradation by ERAD
Parent terms: is a proteasomal protein catabolic process; is a response to endoplasmic reticulum stress; is a response to chemical
Child terms with annotated genes: retrograde protein transport, ER to cytosol (3); ubiquitin-dependent glycoprotein ERAD pathway (3)
Aspect: biological process
Evidence codes: IBA biological aspect of ancestor; IEA electronic annotation; ISS sequence or structural similarity

Genes annotated directly (6):
- aup1 (AUP1 lipid droplet regulating VLDL assembly factor): involved in, IEA; ISS; IBA
- edem1 (ER degradation enhancing alpha-mannosidase like protein 1): involved in, IEA
- tmub1 (transmembrane and ubiquitin-like domain containing 1): involved in, IEA; IBA
- ube4a (ubiquitination factor E4A (UFD2 homolog, yeast)): involved in, IEA; IBA
- ube4b (ubiquitination factor E4B, UFD2 homolog (S. cerevisiae)): involved in, IEA
- vcp (valosin containing protein): involved in, ISS

Genes annotated directly: involved in, IBA (19):
ankzf1, calr, calr3b, derl1, ecpas, erlin1, erlin2, faf1, fbxo44.1, man1a1, man1a2, nccrp1, rnf145a, rnf145b, rnf185, rnf5, ubxn10, usp19, zmp:0000000662

Genes annotated directly: involved in, ISS; IBA (4):
syvn1, yod1, bag6l, foxred2

Genes annotated directly: involved in, IBA; IEA (4):
- sel1l (SEL1L adaptor subunit of SYVN1 ubiquitin ligase)
- man1b1a (mannosidase, alpha, class 1B, member 1a)
- man1b1b (mannosidase, alpha, class 1B, member 1b)
- derl3 (derlin 3)

Further genes annotated to more specific terms (5):
afg2b, edem2, edem3, selenos, si:ch211-282j22.3
